Gene set: HT1197 URINARY TRACT TenPx06
Species: Homo sapiens
Database: Enrichr library CCLE Proteomics 2020
Set type: proteins with high abundance in a cell line or tissue by mass spectrometry
Resource: https://portals.broadinstitute.org/ccle

Genes (563):
TUBAL3, PPP2R5A, CRYBG2, TMCO6, USP20, PTGES, ABCG2, LPCAT3, DRAM2, GATA2, PRKCH, PIGO, MKI67, VAMP7, SC5D, POTEF, PCED1B, SLC67A2, SLC35A2, RPUSD4, LEMD2, ARSA, ZDHHC5, DNMT3B, SLC7A8,
TM9SF2, MFN2, OCC1, RER1, KLHL22, LYN, SIDT2, TMEM165, MAT1A, TTC7B, SLC22A9, SEMA4C, ESYT2, FIRRM, TMEM242, MX2, SLC5A6, TFAP2C, SLC39A11, DHRSX, DAPK1, CTNND1, CAMK2G, GRHL1, LMAN2,
SPRR1A, F11R, LRRC17, CST3, MBOAT7, FAM20B, FBN1, SUV39H2, AP1G2, STX3, IMMP2L, ABCB8, OLAH, TOR1B, B3GALNT2, SMARCA2, CHP1, SHOX2, ACOX1, KIF5C, ZFPL1, XYLT2, CHST11, ATP11A, DDB2,
AFAP1L1, C1GALT1, TRABD, HMOX2, POLH, LRRC45, SACK1B, CEP162, LAMA1, GOLGA5, ALG12, ASAP3, CANX, PPT2, TIAM2, PANK3, FDX1, CYP2J2, SSR4, LARGE2, ANKLE1, VWA1, VCY, CAV2, KDM5B,
MTHFD1L, ZNF142, B3GNT2, KIAA2013, MPZL1, GANAB, UBAC2, DMXL2, SLC39A1, PAQR3, APOA2, TNNC2, ARID3A, SLC25A1, TEX2, LPCAT1, TIGD2, AGPAT2, AAAS, VAMP8, TSHZ2, SCGN, ADAMTSL1, STOML1, CNNM1,
TRIM29, NDST1, RHBDF1, CHKB, ENDOD1, ISG15, SKAP2, ASGR1, PKHD1L1, GANC, CRISP3, SLCO2A1, DDX60L, SLC30A1, ZBED6, SEC22A, NOCT, BAIAP2, MFN1, INF2, FYTTD1, CDS1, DYM, RCOR1, SLC2A3,
DNAJC25, SOX15, TUFT1, DEGS1, FBLN1, USP9Y, CEPT1, TTR, SLC27A6, SPTLC2, ZC3H8, F3, ITPR2, GUCY2C, SLC35F2, SELENOT, ARHGAP8, RALGPS2, LRPAP1, RAB2B, CLTCL1, PISD, ELOVL1, CDX1, AKIRIN1,
GLB1L2, CTNNA2, HRH1, RIGI, TGFBR3, DIPK1B, HMGN2, DNAJC16, HSD3B1, ABCC2, FDXR, TMUB1, VRK3, CERS5, TOR3A, PEDS1, SPTLC3, RIC1, PACSIN3, ERP44, RAB1C, RHBDD2, SLC9A6, RDH13, ATXN1,
AMMECR1L, MGAT3, DONSON, TFPI, VPS9D1, FAR2, CENPB, MAN1A2, ITIH5, SLC35C1, GOSR2, PPP4R2, MARVELD3, LRRC8E, NAGA, MBOAT1, STS, STIM1, ANKRD35, GRAMD2B, GOLGA2, PROM2, CCDC90B, DEDD, CPEB4,
GNAI3, GID4, CISD1, POP4, ZNF114, MGME1, ARL15, EPX, KIAA1549, CSNK1G1, PKP2, RAB2A, RCN1, ASGR2, TAF5L, TMED10, FMNL2, RABAC1, KIAA1217, ACTA2, CLDN7, SLC11A2, RAB35, MGAT1, SNX19,
CD55, TMTC3, DDX60, PLXNA2, SGMS1, ALPK2, STX5, FAM169A, IFI6, FDFT1, VRK2, MSTN, SEPTIN7, ALPG, ITGA2, RBP2, SLC12A4, TMEM51, LIPG, DAAM1, ABCC10, SYNE2, PLPP6, TRAPPC4, SLC9A1,
PLD1, FSTL1, CXorf49, STT3A, CEACAM7, XPC, TMEM109, SERPING1, TM9SF1, FOLR1, ENTPD4, DIAPH3, RPN2, PWWP2B, F9, PAQR7, KLHL12, DDB1, NECTIN2, UBE2J1, TMEM258, FKTN, TFRC, ALG13, SLC38A9,
STX12, DSC2, TFR2, SDF2L1, DGKE, ZNF524, GLIS3, DGKZ, CPNE6, DGKA, MGAT4A, ENPEP, NDC1, GLT8D1, RBM34, MX1, CYP4V2, EI24, DUSP14, ZCCHC10, MYADM, SMIM13, HAVCR1, GPR180, MCL1,
ANO6, FKBP2, SNRPD3, ACSL3, SLC22A5, TMEM120B, PTPMT1, PIGL, USP30, ARHGAP21, RMP64, CYB5R1, ZDHHC3, SLC50A1, DSG2, PANX1, SLC1A3, SLC20A2, ADAMTS1, TLL2, AP2M1, PPIC, COL4A1, SLC6A11, ARV1,
RPN1, MAVS, CLTB, NIPAL3, RCE1, VGLL1, NFKBIA, TAP1, COL4A2, SEMA7A, ALDH4A1, ALAS1, SP110, USP18, MYOF, GORASP1, STK35, ATAD1, TMEM68, TEAD2, CYB5R3, HTRA3, UPK1B, LMBRD1, MPP7,
SIL1, DDX24, PLXND1, RAB14, GLB1L3, LMF2, XPO6, STAC3, CD99, FAM3A, B4GALT1, ITGA2B, SNX14, RPS6KA4, TMX2, FRMPD1, FAM219A, SPANXB1, FADS3, MYO18B, CSF2RA, LIMK2, PICALM, ULBP1, GM2A,
ZDHHC13, HIC2, MRS2, WLS, PI4KA, NUP50, DDX54, GRHL2, TIAM1, DNAH5, PHLDB2, FGL2, ATXN7L1, LIG4, SEC61A1, STX8, POGLUT3, CPT2, CLPB, NCLN, PTPN21, ZBED1, SLC25A6, UBXN2B, FBN2,
TMEM131, ACADVL, SPECC1L, F10, RRBP1, CLDN6, ARLN, TCAF2, MYO3B, MINDY4, TMEM120A, CYP3A5, PLK2, TTC7A, ORM1, C9orf85, TMEM134, CDC6, SEC61B, CTNNB1, LIPC, ATP13A2, ABHD16A, SLC16A1, SLC44A2,
RHOU, BMAL2, ACVR2A, ABCC6, LPCAT4, GALNT2, C18ORF21, EFCAB5, SLC27A4, EPHA1, SGPL1, IFFO1, RAB6A, SLC12A6, PARP9, DNAJC3, PAMR1, CERCAM, FA2H, PLD2, UACA, FASTKD5, RAB30, ADAMTSL4, ERCC6,
GATA3, RNF121, SVIP, OAS3, AP2A1, OPA3, TMEM186, ITPRIPL2, AKAP7, TEAD3, CYP7B1, SCAMP2, VPS72, C1GALT1C1, MANBAL, RNFT1, VTI1B, DDOST, SGPP1, COL4A6, CEP104, GDE1, INSIG2, NBPF1, ZNF845,
BRIX1, OLR1, WNT11, B4GALT4, EMB, DNAH2, NENF, FREM1, CFAP45, CTNNA1, ALG8, MAN2A1, MMP14, GALNT6, MPP3, SPTLC1, B4GALT7, SLC39A7, F8, CSNK2A1, USP28, SSR1, ITPRID2, SLC49A4, RP2,
MIA2, MPRIP, TRMU, FRMD8, OAS2, TAP2, PKMYT1, DYSF, PLEKHB1, OSBPL5, SLC10A7, PLGRKT, ABHD13, TMEM41B, CLN8, MAN1B1, EFR3A, BCL2L13, PTPN2, VASH1, SCFD1, VCX3B, TMEM222, ARID3B, CABLES2,
LRP2, SZT2, GNA12, TIMP3, FYB1, TPST2, ENTPD1, OAF, EIF2AK3, LIMA1, UBE2J2, MYORG, LYPD3
